Gene list: H3K4me3_HepG2_hg19_1 (part 4 of 4)
Species: Homo sapiens
Database: Harmonizome dataset ENCODE Histone Modification Site Profiles
Set type: histone modification site profile
Association: gene-histone modification site profile associations by modification of histone near gene in cell line
Measurement: histone DNA-binding by ChIP-seq

Genes, continued:
IL17RC, BUD31, BDKRB2, ASPNAT, PGBD1, MANEAL, SIT1, CDK13, GTSE1, ACBD5, CUL4A, CDK2AP1, CCNDBP1, HR, ADK, RASSF10, MERTK, ATP6V0D1, PARK7, C1QTNF6, PHF8, ORC1, NT5C3B, ETV1, POLD4,
PFN1, ACSL5, SGMS1, HDHD3, RUVBL2, FZR1, CDC42BPG, IL32, PNKP, CGGBP1, FAM199X, KIF17, A1CF, RSPH3, LRCH2, ANAPC16, ELANE, OPHN1, FER, ADCY1, MISO1, BTN1A1, MXRA8, DNM1P46, ATF6B,
DDX11L2, PLXNA3, SLAIN2, KNSTRN, LOC148709, ATP6V0A1, SFXN2, BHMT, MIR212, NUDCD3, DCAKD, MEGF6, LAYN, POLD1, ANXA7, DACT3, RNF223, RTN4IP1, NTF4, KCMF1, IFIT5, DAGLA, SCML2, DDX60L, RCAN2,
MIR3649, GDI2, CDKN2B, DYNC1LI2, PCNX4, ERLIN2, GCNT2, CDK8, PMPCA, CA11, AGAP3, ERCC6, ONECUT2, HOXA10, DYRK1A, GAS6, GPCPD1, CLK4, ANKRD54, ODAD1, HMGB3, PAXBP1-AS1, RPL14, NPTX1, HYCC2,
COG6, CDC42BPB, MIR4664, MROH7-TTC4, SFRP4, EAF2, MLEC, CNOT6L, NFKBID, DDRGK1, TIMCC, PRKCE, ATP10A, MED19, CCDC121, CABLES1, EIF3F, GALNT6, NIP7, PNPLA7, PARPBP, ACOT9, EEF1G, PCSK5, CENPI,
MIR548AN, MRPL10, SLC17A8, HERC2P2, HECTD2, FUBP1, CEP19, CCDC25, MGC45800, HS1BP3, PCDH9, CEP70, ACOX2, HHAT, PPIL2, GALNT4, GAB1, EEF1A2, CCL28, DENR, SMG5, ADPGK, MRPL38, RICTOR, OXLD1,
ANKRD55, MADCAM1, MRAP2, MIR1224, NEK3, MRPL57, CHIC2, SGMS2, PYGM, ISG20, APIP, SCRT2, GPRC5C, ARMC7, DTX3, CHCHD10, GRIN3A, CSF2, HAS2, JPH3, RAB40B, EIF2B2, FAM168A, NFXL1, HDAC9,
ADAMTS8, SLC25A45, MICOS13, B3GNT4, AIG1, ARSD, KDM3A, KEAP1, MIR3610, LYST, CCDC85B, CGN, ADPRS, GEM, C11orf58, LOC100506804, MIR4453, ABL1, ARHGAP19, FAHD2B, EID2, DNMT3B, ATXN2L, MGAT5B, IFIT2,
RNF150, FOSL1, LMOD1, NDUFB11, H3C4, PSMA5, ARL16, MBTD1, CLUH, HBEGF, RBM12B, HEMK2, PFDN1, ACVR1B, FAM131B, KCNMB4, C12orf56, MYZAP, PDLIM1, LOC283194, GPATCH3, RNASEH2A, ELMO1, LINC02249, RTP4,
NT5C3A, DLL3, GMPR, ANKRD36B, GBA2, NEBL, POU3F1, PPP2R5D, COBLL1, NADK, ALG6, SEPHS1, AGBL5, MBD2, PTENP1, NUDT13, NAPG, RBSN, DBNL, BANK1, GLIPR1, PSAPL1, ITPKC, ALLC, SIK3,
SLC25A28, ARID1A, RYBP, RPL18, FBXL15, AXL, IFNLR1, CENPE, GGA2, C11orf65, FAM117B, NALF2, IHH, CCT4, AIFM2, MRPS26, LHX6, COMMD6, CDC37L1, MEAF6, PTX3, RLIG1, FRMD4B, FBXO36, LAMB3,
PSMA4, LOC642852, CAST, ADGRA3, METAP1D, ARHGEF10L, DCP1B, RASGRP2, SEL1L3, POGK, C1orf35, CILP2, RHNO1, LINC00304, SLC31A2, REX1BD, PAPSS2, CEP112, SETD1A, C1RL-AS1, PDE12, CCDC122, H4C16, CPED1, DCHS1,
SMARCD1, PAQR8, ORM2, OTUD1, NFU1, LOC644961, LINC00862, FKBP8, GCM2, POPDC1, RRP12, GLYATL1, NUDT6, SEM1, MEF2B, IVD, ATP7A, ACTR6, DNAL4, NISCH, EIF5A2, DUSP3, REP15, NAGK, MRNIP,
PDZD9, MRE11, ASCL1, NT5E, DCLRE1C, DMWD, ETF1, NEXN, ARMH1, MYOZ1, INTS8, FBLIM1, MIR4741, DVL2, AK7, PCTP, FAM120C, PLXNB3, ALDH3A1, ATP6V0C, PRPF4, KBTBD4, PHF19, HNRNPK, CAMSAP1,
CERT1, MGST1, LURAP1, RBM27, RNF169, MASP2, KLHL21, FANCG, ATP6V1H, LOC730102, LMTK3, GEMIN4, GALR3, ARPC4, ANKH, PMAIP1, BAAT, NSDHL, SELPLG, OPA3, KLHL26, ARHGAP11B, KRI1, ACCS, P4HB,
PCK1, FBXO2, MIR3913-1, DGKD, LGALS2, PDE7A, SLC6A9, PNP, PEX12, FAM111B, CREG1, CETN2, FAF1, ADAP1, ALDH6A1, LAMTOR3, NRDE2, DOLK, KLHDC3, RRAGD, KMO, RAMP2, RPP40, FMNL2, DCTN3,
GJC1, ACAA2, MAGEF1, CFAP20, LINC00313, PDE4DIP, PNMA8A, CDYL2, KTN1-AS1, NOC4L, C5orf22, C2orf78, PSCA, GPD2, SLC66A2, RPP14, MICALL1, MNX1, MARCHF9, F3, RILPL2, HDAC7, MAD2L1BP, H2AC15, CD7,
GRK3, NABP2, ATP6V1F, SHCBP1, DOCK6, HTR3B, NDE1, MTCP1, RPAP1, DUSP1, NUP160, MIR4756, KCTD10, RBM18, TLE5, MRPL12, PDPK1, IGSF8, ADH6, SLC35E2A, STUM, MLLT10, PBX2, CLN5, ERBB2,
SLC6A2, EXOC3-AS1, KIF22, HLA-H, PLEKHB1, NAGPA, HNRNPUL2-BSCL2, FBXO45, RPS10, LITAF, RPL22L1, LRRN4, CXXC4, SLC41A1, ELK4, PALMD, PTPRZ1, PHPT1, EIF1, ATF6, ADGRA2, IFI35, PFN4, FAM234A, MAN2B1,
MYL6, USF3, BIN1, ANKRD53, ATP6V1A, CCDC167, CTNNA2, DUT, MMADHC, MAEA, RPL35, ACTR1B, KCNK12, KHDC4, RAB11FIP2, CREBZF, MAP3K5, OLMALINC, HRCT1, NUDCD1, NHLRC1, SHC4, KANK2, NLRC3, LOC100268168,
PAIP1, MIR3687-1, PTPN12, DNM2, PLEKHO2, TEPSIN, POMGNT1, CCDC191, MID2, DNAJC2, CRIM1, LOC652276, C10orf88, AQP6, INPP1, MIR3131, LIN37, RBP7, ODAM, MIR4426, COMMD9, LRCH3, KLHL11, LAMA3, PLIN5,
SMARCA4, MTERF1, CHKB-CPT1B, B4GALNT2, CCT6A, CHD6, ABCF3, BTF3, RMND5A, ING4, DSG2, KMT5A, GTF3A, COL18A1-AS1, PIKFYVE, PGBD4, SCMH1, POLE2, ELF4, HCCS, S1PR3, ESCO2, PSMD5, LRRC41, CRCP,
IQGAP2, GAK, PKIB, MRPS18A, MCM3AP-AS1, RAB32, DMAC2L, MRPL48, HNRNPD, HSPA8, PRRT4, RAB27B, PIGH, CYREN, KLC1, F2R, KDELR3, NT5DC1, LTBR, CCDC51, CLPX, ELL, ACO1, HCN2, PPWD1,
ATF7, CHURC1, HSPH1, HS3ST1, KIF21A, GTF2A2, ABCC1, ALG10B, C1QTNF5, NFKBIL1, EDF1, CDHR1, ATOSB, E2F1, ESF1, ARMC10, PRTG, FGF8, ATG101, PCBP1-AS1, KCNAB2, IQCK, BTBD10, GSN, LOC150776,
HMGA2, CDK9, SAXO6, CMC1, PKP3, CLSTN3, NAPEPLD, NIN, CRLF3, PRSS8, ATP8A1, MARCHF7, AMOTL1, MARCKS, GOLPH3L, SLC66A1LP, MDFI, RPL6, C1orf21, MIR3651, FMN2, ACOX1, SERPINA7, RPRML, SLC9A8,
NTHL1, PRPF19, SAMD12, RAB3IP, DONSON, MTX2, CPNE1, PPP3CC, ERI3, SLC7A5P2, SH3PXD2A, S100P, DKK4, NEDD8, NDUFAF3, PRMT6, C5orf34, OSBPL6, PQBP1, CHRNA2, GDF5, PPHLN1, CLP1, RGS7, BORCS7,
SERPINA6, ERC1, HTR6, NEK9, HSPB7, LUZP1, MIR3155B, DDX19A, PDCD2L, DLG2, MIR1281, EXOC7, SEPHS2, PGGT1B, NUDT17, CPEB3, CD3D, SLC39A6, CLDN19, PRKD2, ACSF2, ITM2C, IL27, SLC26A6, PTRHD1,
RTEL1, FGD3, RAN, MITF, NCR3LG1, DTL, DMTF1, RGPD5, BLM, KLF5, GBA1LP, PFDN5, H6PD, MAFA, NOL9, RNF149, RBIS, EPHX1, FGF9, FUS, PAIP2, DNAJC6, S1PR1, ERICH1, PRM1,
NIPAL4, LOC100630918, ASPA, GRSF1, MYSM1, AFF4, GDF1, GAS2, PPP6C, LGALS8-AS1, SLC44A1, LOC729506, SEC14L2, ARL13B, APRT, SLC5A9, CAMKK1, GNRHR2, NRBF2, ARMC9, PLA2R1, HOOK3, ERCC1, SMARCAL1, SEMA3G,
CAPZA1, SBSPON, PNMA2, PGM1, SLC16A2, GRWD1, BMS1P4, ANKRD20A3P, PP14571, C16orf46, MIR4317, ROBO4, ARHGEF19, IGFBP1, MAFF, KIAA0825, S100A13, EEF1AKMT3, GPR35, REXO2, PARP16, PDIA4, SLC22A11, SLC39A11, NR5A2,
FAM201A, IQSEC2, F2, R3HDM4, TAFA2, GLTPD2, ARV1, ANKRD20A2P, CUTA, LOC100288181, HMGN1, DHX58, PACRG, RP2, OSBPL7, PIR, SFT2D1, NUB1, GALNT10, MC5R, GYS1, LNPEP, MTG2, KHDRBS3, LOH12CR2,
DUSP13B, DLX6, DAGLB, ATP6V1E1, SLC35C1, IDUA, RPRM, HSDL1, RBM19, RPLP1, KHSRP, HOXD4, SETD7, CCDC134, LOC100506083, SCRT1, POU4F1, POLR2J4, ATG9A, SARDH, CLPTM1, ALOX15P1, CFAP206, ERAL1, ADCY3,
KPNA2, RRP1B, CSNK2A2, IGFLR1, MYLIP, MAGEH1, OCEL1, ATP5MC2, KCND3, PXK, PLK2, PIBF1, FCHO1, LOC100505666, PRRG1, MIR423, ABHD14B, CPAP, CBFA2T2, DDX47, RAD51AP2, DCTN6, ATP9A, BOLA1, MIR9-1,
GPR17, EIF4G3, ELF3, MRPL36, PCCA, SELENOM, DNAJB12, C11orf52, RORA, PSME3IP1, GPNMB, NUCB1, PELO, KIFAP3, SEMA3B, ENKD1, LOC100128076, FABP5, KYNU, PPM1E, PEG3, HELB, DSC3, MRPL51, AAK1,
EPB41L4A-AS1, MIR4683, PPP2R5B, PRPSAP1, MCM8, MYOD1, PDHX, RPL34, GEMIN7, PAFAH1B3, ANKRD24, EFNA4, PDXDC1, HKDC1, ARG1, GCKR, DPY19L1, CTSV, PAQR9, GSTA7P, C14orf119, MAVS, FAM241A, FEM1B, CFAP410,
CPVL, MIR4429, SLC27A3, SLC29A3, AP2S1, GARRE1, PSIP1, ALG5, SLC52A1, MEIS2, BET1L, SLC39A13, AQP7, ABCF2, DOHH, ADGRD2, PLCE1, ECE2, CENPA, FCHSD2, P2RY2, CACTIN, GJD2, SMARCA5, KLHL9,
ABL2, DMRTA1, PCYT1B, ADAT3, PXT1, CNTLN, ECI1, APH1A, NXPH1, LRRC49, PSMC6, CHKA, PRKAB2, INPP5D, EIF4E, OS9, HEXIM1, BHLHE22, DPM2, KPNB1, NUP153, SFXN1, C2CD5, KBTBD6, CLTA,
CD3G, MIR2276, OPTN, BMF, INA, AKAP17A, FAM53B, FABP3, HEXD, PFKFB3, CDK7, AAR2, COMTD1, GTF2B, MIPOL1, DTD2, FETUB, PREB, GPC5, PPP1R13B, PNO1, MTNAP1, JPH1, HACL2, ARL6IP5,
IL13, DFFB, GPX3, RGMA, GNMT, RPH3AL, CXCR4, IPO8, RAB14, CRYZL1, ITGA11, PEAK3, G6PC1, PICK1, NHSL3, LMF2, PRR14, SAMD1, SLAIN1, BBS9, FGFR1OP2, PARP2, DNAJC27, NBAS, OXCT1,
LOC100499194, ADIRF, PCYOX1, ATG4D, MAP1S, AGO3, MIR4784, GLRX3, SH3BP5L, MKKS, MED7, SDHAF2, RBM39, MIEF2, RNF186, RPL36A, NDUFAF8, MANBAL, MIGA2, MROH8, LRP2, SMAD4, KIAA0513, EFCAB12, OTUD7B,
PAQR3, SESTD1, CCDC148, MIR3648-1, METAP2, NAT10, DCHS2, RAPGEF6, QNG1, DNAH3, KISS1R, GP1BB, DUSP6, CIDEA, MTHFD2, NME3, H3-3A, PLEKHG1, LY75, SETD9, HNRNPA1P10, GPAA1, AHNAK, CAMK4, SAE1,
AIRIM, FAM185A, ALDH7A1, ABHD18, PDHA1, GLMN, GCC2, RUBCNL, HPF1, C11ORF48, LOC100506585, RNF126P1, SLC16A12, ACOT8, GLIS3, LOC440600, FST, RABGGTA, DOCK11, ANKRD27, HVCN1, PSMC1, LRRC56, ABCC2, HS6ST1,
FAM219B, HOXB7, ITM2B, FERRY3, GPR176, IFT122, OXA1L, FAH, PIGZ, MIR1908, ANKRD18B, SEPTIN11, CRTAP, EIF4H, IFITM10, SLC35G1, CITED4, BIRC3, ENTPD4, MACIR, CSRP1, ACTN1, IFFO2, CFAP119, CPSF6,
NDUFA13, DIRAS1, SLCO2A1, ADGRG6, PHLDB3, MIS18BP1, BAIAP3, DBF4B, LPAR5, MVB12B, NMD3, NDUFS5, SIGMAR1, FBF1, MLLT10P1, ANKRD13D, DCPH1, NUP98, HSBP1, ORMDL1, EXTL1, LOC100379224, DBNDD1, ARRDC4, CCDC24,
EVA1B, BMP8A, COX8A, CPN1, CUL1, RANBP1, CCDC6, HSD3B7, COCH, EDC3, RFXANK, COPS7B, C3orf52, MIR3928, FSTL5, DUSP7, LOC100289495, SLC39A10, RBM38, KIAA1549, PSENEN, CFAP74, OSBPL9, LZTFL1, FGB,
MIR4505, PFKM, MARVELD2, SERP1, IL1RAPL2, FHOD1, RBPMS2, SLC61A1, DNAJC21, GABPB1-IT1, NOTUM, LINC00482, WASHC2C, CNST, MTFR1, BNIP3L, RNGTT, HCAR3, CYB561D1, ERP29, CHAC1, SLC22A8, NPAT, CFAP43, ORC6,
ASNS, HELZ, MCCC2, COL27A1, ARHGAP33, SLIT1, EDA2R, CACNG6, NCOA7, DRAM2, H2AC7, CARS2, LOC285074, CHN1, RBP1, RPAIN, PLAC9, COL2A1, ETFRF1, LOC439994, CC2D1B, LRP1, FAM32A, ASB16-AS1, HEY2,
APBB1, HPCA, CC2D1A, FAM20B, RELT, RGS14, PIGK, FAM133A, H2BC15, COX6A1, MRC2, AGTRAP, BID, GAD1, LRCH1, CLIP1, ANGPT2, SCLT1, DCP2, SCPEP1, MIR4520-2, SLC35F1, SHBG, SERTAD2, DHX9,
BFSP1, RAMP1, CCND1, RAB10, NR2F1, LTBP2, AKIRIN1, NAGLU, PGM2, QSOX2, ATN1, CNNM4, SKIDA1, ANTXR2, GINS2, LOC100128164, NOL7, CNOT4, ATP8B3, ADAM33, EMX1, NHP2, MIR4530, C20orf96, CLU,
MAML1, ERBIN, MOB1A, PPARD, GRK2, CTCF, MRPL23-AS1, ACLY, SCFD1, KNG1, ADRB2, PRRC1, NFATC1, GTF3C6, SHE, AGXT2, ELP1, KBTBD7, ENTPD8, DUSP19, CDH24, KCTD20, NPTN, PARP8, FEM1A,
ARCN1, KCTD7, CYP46A1, CLASRP, DNAH7, ASB4, LOC644656, RRAS, OPRD1, EPB41L4A, MIR4792, CNNM2, HOTTIP, IGF2BP3, DIMT1, CNBP, DNAJC10, SARS1, ISL2, HBP1, ETHE1, RANBP3, SLC36A4, CENPL, ABTB1,
DNA2, MRPL44, GDF10, CCDC22, HM13, DIPK1C, SDHAP2, SKA3, IGBP1, PDE8B, PKD1, SACS, AHCY, CFAP276, ADAR, HPS6, CEP78, RSPO1, MOB3B, DHTKD1, EME2, RPP38-DT, C5orf24, NPPB, BCKDHA,
LAMB2, PARP14, PBX3, PHETA1, PRDX3, GSX2, LRIF1, SELENOI, ENTPD5, MED13L, CENPB, GTPBP2, RAI1, DLG1, PBK, GBF1, MIR135B, AZGP1P1, BRAT1, PHKB, LOC100422737, ARHGAP6, BMP2, CORO1C, SLC35A2,
SLC67A2, ATG16L2, CLDN3, CALCOCO1, SLC31A1, RRAGB, DNAJC14, FGD1, ABHD10, CNOT3, C5, ANKRD16, CERS5, HFE, COX20, EMP2, PDE5A, BIRC5, SLMAP, MPHOSPH10, PRPSAP2, CFI, DYNLL2, FAM174A, NRG1,
HIPK2, PCMTD1, PRC1, ALOX15, DHRS4-AS1, SLC25A25, LGALS8, CD55, PMS2P3, NOP2, DSCAML1, MCCC1, SCARNA2, AVPR1B, SLC25A27, ALDH9A1, RIPK1, MIR181B2, AGGF1, ASB13, POMC, BICD2, DDC, POPDC1-AS1, SGO2,
C6orf120, PCGF5, AKAP13, PAFAH2, ENDOV, CSNK1G2, RFTN1, GLS2, NAPB, SELENOH, KIFBP, MSTO2P, DIS3L2, DNAAF1, DUOX2, MTRFR, FEZF1, MRPL14, LRRC20, IRAK1, MRPL53, PRR35, RPL17, AARS1, COX6C,
PLCXD3, NIF3L1, METRNL, FLJ36777, ARSA, MED4, ALDH5A1, LARP1, MFSD2A, RBM34, LARP1B, POLE3, CFAP298, MAP2K2, DZIP1, PAPLN, RCAN3, NOA1, EIF2B3, SERPINE1, GOLGA7B, PPP1R35, MIR378D2, MTMR1, EDA,
OGG1, ITGB3BP, SHARPIN, NR4A3, HDAC10, BTN3A1, ADRA2B, SEC62, GSTO1, RWDD1, EMC4, RNF144A, PHAX, RLIM, SCCPDH, PTPN14, ADPRH, RNF31, AUNIP, MIR3154, CAPN9, HSD17B14, GTF2H5, METTL22, PCDHB6,
MYO18A, RASSF5, DDX42, MIR30C1, FAM20A, MIX23, RNF11, H3-3B, CPSF4L, DPH6, BUB1B, PRR34, CCDC178, PPTC7, IGFBPL1, SLC4A9, SLC1A2, MIR4727, COMMD3, SLC6A11, SELENOT, CCDC112, SLC25A33, C3, CRYBG1,
RAB4A, NT5C, EXOC4, SHC2, DHX40, ORC3, CTC1, OTOP1, KDM5A, MIR503, PRDM8, ENHO, FASTKD3, LPIN3, PPP1R16B, PLA2G2A, CBLC, EMBP1, GPR119, LINC01547, RIGI, MLYCD, ITFG1, ITIH4, MIR200B,
CREB3, DDX60, GUSB, LRRC36, CYB5R4, MED14, OXTR, NKAIN1, PCGF2, CYSTM1, NOM1, LOC202181, PEAR1, SMIM11, CPEB2, RAPGEF5, GPM6B, RPL18A, PAN3, NMI, PSMG2, IFT20, GPR150, RMDN3, RDH14,
C1orf50, DRC10, PNOC, SF3B3, LOC220729, ARHGAP5, MIR26B, CWF19L2, AIP, MCTS2, CDH3, MAP4, CREBBP, GNL2, DVL3, KNDC1, RPS27L, EGFL7, PTPN2, HROB, DOCK8-AS1, LMBR1, MYRF, ANKRD40, PRIM1,
FDX2, DVL1, POLI, GRIPAP1, ISCA2, GDE1, MOSPD1, NRN1, ADGRB2, BBS10, GPR39, SCARA3, SLC7A5P1, DESI1, PLEKHG4, FANCI, BMPER, APMAP, MCM10, SRARP, BEAN1, POLK, LYL1, NAT14, ILK,
FUCA1, CMPK1, CNPY4, MPP3, NOXA1, GIMAP2, H2AC20, BHMT2, MIR1250, CIPC, MUM1, PDGFC, SBNO2, SHANK3, ANKHD1-EIF4EBP3, PRDM15, SEC11A, MED26, IFT88, IFIT1, SLC35A1, DIO1, FAM53C, MRPS7, DNAAF5,
EIF4EBP1, ADARB1, MATR3, FAM50A, LOC253044, PLSCR4, GYG2, LPP-AS2, SIPA1L3, VPS35L, NEK1, GGA3, GPAT4, ACTL6B, HOMER2, RPL26, PLPP6, KIF16B, PLOD1, ITGA3, RIC1, ESRP2, SAMM50, MTR, ABHD13,
CD109, ACP2, FBXO34, FCGR2A, MIR4796, IPO13, NUDCD2, CERKL, RGS9, SMAD9, FLOT2, RAB24, IFT52, ARHGAP9, PAN3-AS1, RNASEH2B, MLH1, ATXN1, DUSP12, PSMD14, RHOT2, SLC25A15, HS2ST1, SMIM13, BAALC,
DHRS12, CALCOCO2, CBR4, ABCG4, REEP4, LRRC1, CADM4, BTG3, POGLUT3, METTL1, RAB5A, ALG14, ID2, FRG1BP, MDFIC, IRF2, DDX10, DRC4, HLX, RNASEH1, SLC27A4, NAP1L2, CDCA4, LOX, LRRC43,
RBM25, NCBP3, B4GALT4, GABPB2, LYPD2, PRSS36, NFKB1, ARRDC1-AS1, MIR149, SMAD5-AS1, GABPA, ISYNA1, ATG4A, CSTB, SEPTIN7, ELMOD1, RBX1, SCAND1, SDAD1, RUMY2, ESYT1, GDPGP1, OAS2, MTMR14, RP9P,
PITPNA, MCAT, PTGR2, DSTN, MYCN, LIPA, LIM2, NKIRAS1, PTRH1, LCAT, GGH, LINC00111, SLC2A11, POFUT1, DNAJC11, CHST7, STEEP1, GRB10, CCDC9, LGI2, INAFM1, MSMB, COL6A1, HYDIN, MIR375,
P2RY6, HES6, GTPBP3, NEK10, CES4A, ETFA, FEZ1, LMBRD1, NCALD, ANKHD1, ORAI3, MX1, NFKBIE, CEP41, MED30, DHRS13, MBOAT1, DIP2C-AS1, CAP2, ABCA4, LOC100129518, SLC37A2, ITIH2, NDUFA12, COIL,
MDN1, LOC286189, SDHB, DNAJC16, NACC2, RPL17-C18orf32, SLU7, CPLANE2, ARHGEF1, QTRT2, IPPK, DIABLO, ARHGAP26, ANP32B, BPHL, BSN-DT, SLC38A6, PRKACB, ERLEC1, CNTFR, CDK11B, EZH1, SH3GLB1, MAN1A2, ABCD1,
DNAJB4, MIR639, AP5S1, GNB1L, MOK, GPHRB, TMEM272, APH1B, SEC24D, M6PR, CYP24A1, PYY, PAXIP1, MB21D2, FGF11, DIP2C, PATL1, MBNL1, EHHADH, SGPL1, BPNT2, PIN1, PAN2, RASL11A, FAM156B,
HEATR5A, GSTCD, RRM2B, LOC145845, CDKN2D, EEF2K, JADE3, ALKBH4, CUL3, ARF1, SF3A2, ACAD8, SLC36A1, NSUN6, CD9, ATP1B2, ERMAP, ANKRD10, CEACAM5, BACE1, RPL31, FTCD, SEC63, CCDC157, SFRP5,
NRG2, PSTPIP2, FAM184B, MOSMO, HTR1E, CCNF, C6orf132, MAP1B, NADK2, LRRC27, C22orf31, PLK3, NALF1, CD44, RPAP3, CHSY1, OIP5, PDP1, DAO, GADD45B, IGFBP3, S100A3, RAB3A, DOK6, PROSER3,
CMPK2, GCN1, ACOT1, APEX2, PHF10, DCXR, COPB1, RASSF3, KPNA7, C20orf203, AGRN, BACC1, BATF2, LIPT1, ARRDC2, DLG5, CCDC126, SIRT5, HPX, COX16, NLGN3, RPS15A, PAEP, LIN9, CCDC146,
NUP37, COA7, CASP3, LMAN2L, LIAT1, NME2, PALM, GOLM1, PDIK1L, NMNAT3, RIPK2, MAB21L4, HSD17B7P2, EIF2S1, GAPVD1, SLC6A14, MCM3AP, CARD8, MMP11, SH3BP1, DPH5, FASN, RPSA, LPCAT4, ANKRD18DP,
LRRC75B, HIGD2B, HAS2-AS1, LIMCH1, EFHC2, TAFA4, LOC143666, IL1RAP, PPM1N, ANXA13, MINDY3, ANKRA2, DUSP11, PLA2G4C, SLC12A9, RAB9A, CYP3A43, MGAT4B, CCDC15, CHST2, PISD, CCNJ, EPC1, PSMB4, PLCXD2,
NDUFA1, METTL21A, NEO1, CD38, PBXIP1, GFM1, GHDC, KBTBD2, BLOC1S1, ACSM5, PNPT1, LYRM1, ECE1, PRR15L, RGS17, RHBDF2, SIX5, MMP15, ARMCX5, HYPK, DOK4, MCF2L-AS1, MED6, NEGR1, BIRC7,
EEF1D, KCTD17, LINC02880, CRH, APOO, AMER3, LOC728084, RCHY1, EXT1, NDUFB9, FAM86B2, NT5C1A, GUF1, ACTR5, HPS5, PTPRK, PROC, DNAJC17, ICAM5, GALNT11, CA6, RIT1, RAB8A, PTPN1, MIR4516,
LOC643542, EXOSC3, PTGES2, SLC17A1, RND3, PGAP3, PNRC2, PRR16, PCDHGB4, HSPA5, MIR130B, MYO5A, LOC100288842, SHISAL2B, NLK, EIF4E2, KANK1, CA7, MAGI1, HSPB1, PDCD2, FARSB, LINC00467, AGO1, FAM110B,
DMPK, LRTOMT, PCDHGC3, FKBP1A-SDCBP2, FAM234B, PRR29, DNASE1L2, PNPLA4, CCM2, ABITRAM, ATP5MC1, DLAT, CCDC93, MSH2, TEDC2, DDX24, GPI, RAD51AP1, LOC285484, POP1, MIR1258, GAS5, CNP, KLHDC9, CERCAM,
FBXO8, PRRC2C, RGS9BP, PLEKHF1, CD14, NUSAP1, PORCN, CDK5R1, DLGAP1, NOSIP, MAPK12, LIN52, FABP1, ABLIM1, MARK1, FBXO42, PHKG2, RASL10B, GGTA1P, ANK2, LRRC37BP1, CRTC2, CNMD, SHPRH, ADAMTSL4,
HBS1L, ALDOA, PPP2CB, RFX7, CTBS, PTPN23, ALDH3A2, ARHGAP44, FBXL19-AS1, SLC35B2, BOD1L1, CRYM, DCUN1D2, PPP2R3C, RPL27, ARIH1, RPL36A-HNRNPH2, CCDC110, SDHAF1, CEACAM1, SEC61A2, POM121, LHFPL6, DANCR, DDX12P,
MTTP, CHD1, KIF21B, MIR3622A, MORC3, MEDAG, RFT1, AP5M1, EIF3E, REV1, FHL1, CERK, BRI3BP, MIR4449, APOBEC3F, ALKBH3, SLCO5A1, CNEP1R1, MIR1915HG, RPL32P3, AFG1L, LOC100129620, MICAL2, DUSP8, CCDC186,
BCL10, CLN8, CHPF2, GPM6A, IPO11, SMG8, KMT2D, RCC2, BST2, CLMN, SPACA9, MIR4757, EIF3L, PUS10, PNMA1, RHOJ, PEX2, IFT22, BUB1, FAM47E-STBD1, NID1, SLC38A1, IFI6, KRTAP3-1, PLEKHB2,
B3GNT5, NFYA, PIGN, PRAME, GK, RAB11FIP1, PAPOLG, MAGED1, PTRH2, EREG, GGT7, SH2B3, NDUFS4, IRF1, GOLGA2, MTMR9LP, MCUR1, MARK2, LOC646938, CLEC2L, MRPS18C, DNAAF11, RSU1, MX2, NQO1,
PRIM2, MIR3936HG, PCYOX1L, MST1, REPS2, NXNL2, DDX50, SETBP1, MED20, S100A4, NUP58, KDM4D, DYRK3, MVD, DDIT4, NOTCH2NLA, PHF21A, MAPKBP1, ANAPC1, KIF26B, NUAK1, DMC1, PTP4A1, ARTN, RNF111,
NPC1, PMS2P2, NAF1, EFS, ALG8, PPP1R26, PACSIN1, BEND3, FOXRED1, CSDE1, ANKRD65, MATCAP1, PUM1, GOLGA5, SLC30A5, CCDC9B, ARFIP2, KAT8, CTBP1, MSL1, FAM120A, RBM47, MCIDAS, LENG1, KIF27,
CYP26A1, SLC25A48, MYBPC2, ARL6, SLC20A2, CDK5R2, ATP8B1, SEPTIN12, CFAP210, ISM2, KCNH2, LEKR1, HACD1, SLC38A5, DNAJB2, CYP4F2, OTUD4, KIF3B, LIMD2, FAM241B, NOL3, MMP28, GTPBP4, MIR191, ATMIN,
MIR2277, MSANTD2, GPATCH2, FARP2, CRYBB2P1, PLAGL2, MCF2L2, AMHR2, RFX2, FBLN2, KLHL3, CBLL1, ETNPPL, DUS2, CORO2A, MKRN2, ALOX12P2, CHAC2, RALGAPA2, SDF4, GJD3, MIR4690, SLC47A1, EIF2A, JOSD1,
ABCA11P, CREBRF, SLBP, ADAM8, KMT2A, VPS50, SDR39U1, CEP68, COL6A4P1, GSTM4, LOC100270804, ACADSB, HINFP, PSMB6, MAPRE2, HIRA, CA13, AHCTF1, QTGAL, PPFIBP1, HCG18, PXYLP1, AP3S1, C6orf52, MIR1-1,
FNBP1L, PLSCR1, CIB1, ASAH1, PNLIPRP2, ACAD9, MAP2K5, MARCHF8, ATG13, LOC100130451, MAFG, SLC22A5, PRDM12, C15orf61, SMIM29, PCBP1, ECHS1, ISCU, KAT2A, FDXR, RNF167, OSBPL10, ACKR3, SCAF1, MBL2,
AP3B1, RMP64, ATP6V1B2, CERS2, ATP6V1B1, CLDN15, ATRX, SERHL2, BAK1, KLF1, H1-4, CFAP97, MTRF1, LOC100289361, SMG1, FSD1L, PRR5, PIK3AP1, DERL1, RSAD2, FIGN, CHI3L2, ACTR10, SCRN2, ACSF3,
MARK4, FAM157B, FSIP2, PPME1, PHLDB2, DDX31, PANX1, NEURL4, NECAP1, GFM2, MARS2, SLC25A12, MADD, L2HGDH, CCDC169-SOHLH2, L3MBTL2, PPP1R15A, GADD45G, SHLD1, LINC00242, BCL2, LRGUK, PRCC, CGB7, SCNN1D,
ATP5MF, GLE1, SMAGP, CAMTA2, RYK, LRRC34, CLMB, FAM181B, CTF1, ANXA2R, FBXO31, PRDM16, SLC25A30, MPDU1, FN3KRP, CAMK2D, FADS3, JHY, ALOX5, MAP2K7, HSF1, GPR161, PNN, EML6, H2AC18,
SLC11A2, MOSPD3, ANKRD13A, MKS1, CACNB2, AGBL2, GNA13, ABRAXAS2, PHF12, CCN1, CIAPIN1, C19orf47, RHCG, PSMG1, GLMP, MIR4658, GCLM, DLL1, AMT, KDSR, NFRKB, RIBC1, IL3RA, FAM76B, ACTR3B,
COQ9, TMEM268, GMIP, RHOB, POLA1, RNF138, ATP6V0A2, FAM149B1, GIN1, NXPH2, CHMP1B, AK5, CCNL2, NEK2, LOC100130950, MRFAP1L1, GMPR2, TMT1B, GLOD5, SLX1A, TSLIG3B, SLC25A44, KIAA1328, MON2, CD244,
INTS12, NDUFA11, GPD1L, BLOC1S5, PPP4R4, NRP2, ORC2, LOC100132111, CHST1, CENPS, CTNNAL1, DMAC2, GALT, KLHL22, PTPN21, PAK1IP1, EXD3, SCNN1G, CARS1, LINC00265, LRRC3, CA12, CBS, NMB, FTCDNL1,
HNRNPLL, SAYSD1, NECTIN1, HDHD5-AS1, DENND10, LDLR, CNOT1, RDH16, RBKS, DDX52, GNAL, ORC5, CTNNBIP1, FOXD2, OSTM1, MAGI2, FCHSD1, CD164, NIT1, EPB41L5, PNPLA6, FBXO48, MARCHF3, RAB6B, ABCC10,
DHX29, ADCK1, KANK3, RPN2, CC2D2A, SELL, CENPS-CORT, SLC26A4, POU2AF3, LEFTY1, CAPN15, DENND5A, LIAS, MOGAT1, MIR4716, CD79B, RBP5, EPHA1, SLC28A1, CASC2, LRRC2, CATSPER2P1, PSMD10, ADGRV1, AKAP10,
KLHL7, SERPINI1, NUP214, B3GALT1, MCM4, LOC400927, ALDH1A2, MIR21, TENT5C, RASGRF1, JAZF1, CYB561D2, CHD4, NOMO1, GPT, BCKDHB, ACOT11, RPUSD3, LOC100287036, ASNSD1, RPL21, MMP23B, DDHD1, CDC42EP5, PPP4R1,
PTCD3, ISOC2, PPP2R1B, ISY1-RAB43, MMP25, FBXW7, FBXW8, PRKACA, CLDN4, RAD9B, SEPSECS, ANAPC10, PRKCSH, RFNG, PHC1, PPRC1, EFL1, NUP54, REST, NFATC3, RIPOR3, CCNO, PPCS, BIVM, ITSN1,
PPP1R12A, SCYL2, ACTN3, CALR, COG3, MAMLD1, FKBP10, ARL4D, MZT2A, MESP1, MIR3150A, PC, GGCT, KPTN, ITFG2, RTEL1-TNFRSF6B, PRRG2, MIR301B, CFHR2, SGCB, DTD1, ETFB, LCK, SMG6, PRRG4,
NFATC2, NUAK2, FLVCR1-DT, H2AC8, CREBL2, ERI1, PLEKHA3, RPL11, MIR1248, ACTRT3, ADGRG3, DDX3X, C2CD2L, LGR6, NAGA, ALX1, PTPN13, MIR3650, EPDR1, MIR31HG, MPLKIP, KNL1, BTBD1, EAF1, FGGY,
HSP90AA1, GLO1, KIZ, AKAP8L, B3GALNT2, C2CD3, INTS13, LOXL2, ADORA2A-AS1, FKRP, BTN2A3P, DNAJC22, EXOC5, RGS11, ABCB7, ERVMER34-1, CHMP4B, GNAI3, MRPL17, MCM6, CSNK1A1, LPCAT3, PXMP2, ARID3A, RRP9,
CXCL16, C9orf85, SMARCB1, NRBP1, CXCR3, INF2, BLOC1S3, CIITA, HAPSTR1, GEN1, C17orf58, MAU2, C12orf60, DLST, RELN, APLN, QKI, C8G, NUP62, MIR181A2HG, CDC42EP2, PALS1, RAVER1, EMID1, GAL3ST2,
SEC61A1, CDHR5, BPNT1, GSTK1, FIS1, EXOG, B3GNT9, PCDH1, BLVRB, MYORG, MAP2K3, AVP, DOC2GP, RANBP6, E2F3, NEK11
